Organism: Sus scrofa
Source: Gene Ontology annotations
Aspect: molecular function
Evidence codes: IEA electronic annotation; ISS sequence or structural similarity

Genes annotated directly (1):
- ASPA: enables, IEA; ISS

GO term: aspartoacylase activity
Catalysis of the reaction: N-acyl-L-aspartate + H2O = a fatty acid anion + L-aspartate.
Identifier: GO:0019807
Parent terms: is a hydrolase activity, acting on carbon-nitrogen (but not peptide) bonds, in linear amides
